Curated Gene Ontology annotations of one organism
Evidence codes: IDA direct assay; ISS sequence or structural similarity

2-oxoglutarate-dependent dioxygenase activity (molecular function, GO:0016706)
- Caci_0231 (L-lysine 3-hydroxylase): enables, IDA
- Caci_3456 (L-ornithine/L-arginine 3-hydroxylase): enables, IDA

magnesium ion binding (molecular function, GO:0000287)
- Caci_4410 (D-galactonate dehydratase family member Caci_4410): enables, ISS

Organism: Catenulispora acidiphila DSM 44928
